Disease: corneal dystrophy
Species: Xenopus tropicalis
Database: Alliance of Genome Resources disease annotations
Description: Bilateral hereditary disorders of the cornea, usually autosomal dominant, which may be present at birth but more frequently develop during adolescence and progress slowly throughout life. Central macular dystrophy is transmitted as an autosomal recessive defect.
Identifier: DOID:2566
Synonyms: CORNEAL DYSTROPHY, DOMINANT/RECESSIVE; Corneal Stromal Dystrophy; Groenouw's Dystrophies; Groenouw Dystrophies; hereditary corneal dystrophies; hereditary corneal dystrophy
Parent terms: is a corneal disease; is a Hereditary Eye Diseases
Child terms with annotated genes: Bietti crystalline corneoretinal dystrophy (2); epithelial and subepithelial dystrophy (15); epithelial-stromal TGFBI dystrophy (4); stromal dystrophy (6); corneal endothelial dystrophy (17); posterior polymorphous corneal dystrophy (6); foveal hypoplasia 1 (1); aniridia 1 (1); Sveinsson chorioretinal atrophy (1); corneal dystrophy-perceptive deafness syndrome (1); spondylometaphyseal dysplasia with corneal dystrophy (1)
Evidence codes: IEA electronic annotation

Associated genes (10):
- vsx1 (visual system homeobox 1): implicated via orthology, IEA based on VSX1 (Hsa)
- elovl4 (ELOVL fatty acid elongase 4): implicated via orthology, IEA based on ELOVL4 (Hsa)
- krt12.2 (keratin 12, gene 2): implicated via orthology, IEA based on KRT12 (Hsa)
- krt12.4 (Keratin 12, gene 4): implicated via orthology, IEA based on KRT12 (Hsa)
- krt12.3 (keratin 12, gene 3): implicated via orthology, IEA based on KRT12 (Hsa)
- epcam (epithelial cell adhesion molecule): implicated via orthology, IEA based on TACSTD2 (Hsa)
- kera (keratocan): implicated via orthology, IEA based on KERA (Hsa)
- krt24 (keratin 24): implicated via orthology, IEA based on KRT12 (Hsa)
- tgfbi (transforming growth factor beta induced): implicated via orthology, IEA based on TGFBI (Hsa), Tgfbi (Mmu)
- krt12.5 (keratin 12, gene 5): implicated via orthology, IEA based on KRT12 (Hsa)

Further genes annotated to more specific terms (39):
- krt78.4 (keratin 78, gene 4)
- krt78 (keratin 78, gene 1)
- cdkn1a (cyclin-dependent kinase inhibitor 1A)
- chst5 (carbohydrate (N-acetylglucosamine 6-O) sulfotransferase 5)
- clu (clusterin)
- LOC100497762 (complement C3)
- col17a1 (collagen, type XVII, alpha 1)
- chst4 (carbohydrate (N-acetylglucosamine 6-O) sulfotransferase 4)
- prdx3 (peroxiredoxin 3)
- tead1 (TEA domain family member 1 (SV40 transcriptional enhancer factor))
- cyp4v2 (cytochrome P450 family 4 subfamily V member 2, gene 1)
- dcn (decorin)
- ubiad1 (UbiA prenyltransferase domain containing 1)
- LOC101734099 (complement C3)
- pikfyve (phosphoinositide kinase, FYVE finger containing)
- ovol2 (ovo like zinc finger 2)
- plcb3 (phospholipase C beta 3)
- tcf4 (transcription factor 4)
- gsn (gelsolin)
- pax6 (paired box 6)
- chst6 (carbohydrate (N-acetylglucosamine 6-O) sulfotransferase 6)
- col8a2 (collagen, type VIII, alpha 2)
- LOC100492966 (A.superbus venom factor 1)
- loxhd1 (lipoxygenase homology PLAT domains 1)
- cyp4v2.2 (cytochrome P450 family 4 subfamily V member 2, gene 2)
- zeb1 (zinc finger E-box binding homeobox 1)
- LOC108646250 (complement C3)
- krt61 (keratin 61)
- agbl1 (AGBL carboxypeptidase 1)
- LOC100497914 (complement C3)
- krt78.9 (keratin 78, gene 9)
- LOC100491968 (complement C3)
- LOC100492134 (complement C3)
- LOC105945182 (transcription factor Ovo-like 2)
- mcoln1 (mucolipin TRP cation channel 1)
- krt78.2 (keratin 78, gene 2)
- c3 (complement C3)
- grhl2 (grainyhead like transcription factor 2)
- slc4a11 (solute carrier family 4 member 11)
